Organism: Homo sapiens
Source: DSigDB
Evidence: text mining of abstracts

Genes named with it (34):
- EGF (epidermal growth factor): PMID 24469709, 23559189, 23435810, 24488930, 24488930, 19808065
- BDNF-AS (BDNF antisense RNA): PMID 22569742, 22691937, 22691937, 19808065, 20945072
- IRF6 (interferon regulatory factor 6): PMID 24234846, 21338323, 20621081, 24968831, 22770428
- LPL (lipoprotein lipase): PMID 22645054, 24338386, 23620084, 23203814, 24882960, 23922792
- GCG (glucagon): PMID 20945957, 21750265, 21750265, 22580530, 22948217, 20145256
- GFAP (glial fibrillary acidic protein): PMID 21990144, 22040419, 21321997, 22569742, 23435810, 20078389
- MMP14 (matrix metallopeptidase 14): PMID 22347188, 21454546, 21643720, 24175711, 19948239
- APRT (adenine phosphoribosyltransferase): PMID 21693101, 21687762, 24378735, 19808065, 22537056
- PTK2B (protein tyrosine kinase 2 beta): PMID 21466811, 22576624, 22576624, 20638365, 22537056
- ABCC10 (ATP binding cassette subfamily C member 10): PMID 22578307, 19945434, 24040112, 22178883, 23226244, 20231442
- PNPLA3 (patatin like domain 3, 1-acylglycerol-3-phosphate O-acyltransferase): PMID 22645054, 24338386, 22910030, 23782216, 22465130, 23922792
- COX8C (cytochrome c oxidase subunit 8C): PMID 22978277, 21521687, 22000441, 24338386, 21350315, 22537056
- TYR (tyrosinase): PMID 24853563, 22797252, 24746484, 20177067, 21569106, 23804039
- PDE3B (phosphodiesterase 3B): PMID 22896041, 21545631, 21687762, 20725733, 22445555, 22687049
- GINS1 (GINS complex subunit 1): PMID 24611103, 23620084, 22363154, 21374590, 20823561
- ADCY8 (adenylate cyclase 8): PMID 21685268, 22796673, 21969302, 24140436, 21750265, 21750265
- TNF (tumor necrosis factor): PMID 23794137, 20621081, 23849041, 23072581, 20969954, 19947910
- SLC25A20 (solute carrier family 25 member 20): PMID 23042367, 21969302, 21171302, 23849429, 20675917, 20181582
- PPARG (peroxisome proliferator activated receptor gamma): PMID 19243475, 20206132, 21651856, 24338386, 24576443, 20084057
- INS (insulin): PMID 25047115, 22311206, 20681633, 24444094, 19243475, 22099772
- AURKB (aurora kinase B): PMID 19945434, 23680555, 23174698, 22475371, 22576624, 23702039
- DDR2 (discoidin domain receptor tyrosine kinase 2): PMID 21921242, 22495185, 22214714, 19589519, 19802524, 23406974
- CBL (Cbl proto-oncogene): PMID 24444094, 24583640, 22479536, 22645054, 22000441, 24085629
- LIPE (lipase E, hormone sensitive type): PMID 23794137, 21338323, 22465130, 22815385, 20969954
- PLIN1 (perilipin 1): PMID 20335253, 22465130, 21374590, 22815385, 20969954
- FABP4 (fatty acid binding protein 4): PMID 23620084, 21350315, 20823561, 23922792, 24523408, 21669876
- ATP8A2 (ATPase phospholipid transporting 8A2): PMID 23559189, 23264633, 21693101, 23226244, 20980780, 20621081
- CSF2RA (colony stimulating factor 2 receptor subunit alpha): PMID 21920434, 23147644, 22426996, 20175220, 20442374, 21908708
- NONO (non-POU domain containing octamer binding): PMID 24152393, 24152393, 24101724, 24101724, 24466344
- PDE4A (phosphodiesterase 4A): PMID 20082613, 22426996, 21611147, 20725733, 23080174, 22347188
- TYRP1 (tyrosinase related protein 1): PMID 22797252, 21569106, 21972008, 21972008, 21972008, 24346861
- ALDH7A1 (aldehyde dehydrogenase 7 family member A1): PMID 22322973, 21920434, 21611147, 21615388, 20675917, 20096281
- EPHB2 (EPH receptor B2): PMID 19243475, 23794137, 21972008, 19948239, 21669876, 24948246
- PDE1B (phosphodiesterase 1B): PMID 24305343, 22426996, 23186653, 20725733, 23080174, 22347188

Compound: IBMX
